# dna-directed rna polymerase ii, core complex

Organism: Homo sapiens
Source: Harmonizome dataset COMPARTMENTS Curated Protein Localization Evidence Scores
Set type: cellular component
Association: protein-cellular component associations by integrating evidence from manual literature curation
Measurement: association by literature curation

RNA polymerase II, one of three nuclear DNA-directed RNA polymerases found in all eukaryotes, is a multisubunit complex; typically it produces mRNAs, snoRNAs, and some of the snRNAs. Two large subunits comprise the most conserved portion including the catalytic site and share similarity with other eukaryotic and bacterial multisubunit RNA polymerases. The largest subunit of RNA polymerase II contains an essential carboxyl-terminal domain (CTD) composed of a variable number of heptapeptide repeats (YSPTSPS). The remainder of the complex is composed of smaller subunits (generally ten or more), some of which are also found in RNA polymerases I and III. Although the core is competent to mediate ribonucleic acid synthesis, it requires additional factors to select the appropriate template. (Gene Ontology, GO_0005665)

Genes (15):
- URI1 (URI1 prefoldin like chaperone)
- POLR2K (RNA polymerase II, I and III subunit K)
- POLR2H (RNA polymerase II, I and III subunit H)
- POLR2I (RNA polymerase II subunit I)
- POLR2L (RNA polymerase II, I and III subunit L)
- POLR2B (RNA polymerase II subunit B)
- POLR2C (RNA polymerase II subunit C)
- POLR2A (RNA polymerase II subunit A)
- POLR2F (RNA polymerase II, I and III subunit F)
- POLR2G (RNA polymerase II subunit G)
- POLR2D (RNA polymerase II subunit D)
- POLR2E (RNA polymerase II, I and III subunit E)
- PPARGC1A (PPARG coactivator 1 alpha)
- POLR2J (RNA polymerase II subunit J)
- ZNF768 (zinc finger protein 768)
